# hyperostosis cranialis interna

Organism: Homo sapiens
Source: GenCC gene-disease validity submissions

Genes (1):
- SLC39A14 (solute carrier family 39 member 14): limited (autosomal dominant, Ambry Genetics)

Identifier: MONDO:0007765
